Gene set: PMC8539015-ijms-22-11160.nxml--PROTEINS UP-REPRESENTED In S SEV OSCC NLNM Vs
Species: Homo sapiens
Database: Enrichr library Rummagene signatures
Study: PMC8539015
Set type: gene sets mined from supplementary tables of open-access papers
Resource: https://rummagene.com/

Labelled up (40):
- SCGB3A1 (secretoglobin family 3A member 1)
- RETN (resistin)
- S100A9 (S100 calcium binding protein A9)
- CA6 (carbonic anhydrase 6)
- MPO (myeloperoxidase)
- ELANE (elastase, neutrophil expressed)
- TKT (transketolase)
- PRB2 (proline rich protein BstNI subfamily 2)
- LCN2 (lipocalin 2)
- VCP (valosin containing protein)
- RNASE3 (ribonuclease A family member 3)
- PRH1 (proline rich protein HaeIII subfamily 1)
- RNASE2 (ribonuclease A family member 2)
- MYL6 (myosin light chain 6)
- SMR3B (submaxillary gland androgen regulated protein 3B)
- LTA4H (leukotriene A4 hydrolase)
- MMP9 (matrix metallopeptidase 9)
- KLK10 (kallikrein related peptidase 10)
- PGLYRP1 (peptidoglycan recognition protein 1)
- PRB3 (proline rich protein BstNI subfamily 3)
- PRB4 (proline rich protein BstNI subfamily 4)
- CST5 (cystatin D)
- KLK14 (kallikrein related peptidase 14)
- ACTN1 (actinin alpha 1)
- LTF (lactotransferrin)
- PSMB2 (proteasome 20S subunit beta 2)
- ACTR3 (actin related protein 3)
- PRB1 (proline rich protein BstNI subfamily 1)
- NUCB2 (nucleobindin 2)
- FCN2 (ficolin 2)
- ANXA3 (annexin A3)
- PRH2 (proline rich protein HaeIII subfamily 2)
- GAPDH (glyceraldehyde-3-phosphate dehydrogenase)
- PRTN3 (proteinase 3)
- FCN1 (ficolin 1)
- PRR27 (proline rich 27)
- TMEM198 (transmembrane protein 198)
- FTL (ferritin light chain)
- TIMP1 (TIMP metallopeptidase inhibitor 1)
- PSMA5 (proteasome 20S subunit alpha 5)
